# combined oxidative phosphorylation deficiency 56

Organism: Homo sapiens
Source: Alliance of Genome Resources disease annotations
Evidence codes: IAGP association of genotype and phenotype

A combined oxidative phosphorylation deficiency characterized by lethargy at birth, hypotonia, developmental delay, myopathy, and ptosis that has material basis in compound heterozygous mutation in the TAMM41 gene on chromosome 3p25.

Associated genes (1):
- TAMM41 (TAM41 mitochondrial translocator assembly and maintenance homolog): implicated, IAGP

Identifier: DOID:0070429
Synonyms: COXPD56; TAMM41-related condition
Parent terms: is a autosomal recessive disease; is a combined oxidative phosphorylation deficiency
